Organism: Rattus norvegicus
Source: Alliance of Genome Resources disease annotations
Evidence codes: IEA electronic annotation

Associated genes (1):
- Nr2e3 (nuclear receptor subfamily 2, group E, member 3): implicated via orthology, IEA based on NR2E3 (Hsa)

Disease: enhanced S-cone syndrome 1
A retinal disease that is characterized by increased sensitivity to blue light; perception of blue light is mediated by what is normally the least populous cone photoreceptor subtype, the S (short wavelength, blue) cones and suffer visual loss, with night blindness occurring from early in life, varying degrees of L (long, red)- and M (middle, green)-cone vision, and retinal degeneration that has material basis in homozygous or compound heterozygous mutation in the nuclear receptor gene NR2E3 on chromosome 15q23.
Identifier: DOID:0061231
Synonyms: ESCS1
Parent terms: is a enhanced S-cone syndrome
